# mitotic sister chromatid segregation

Organism: Arabidopsis thaliana
Source: Gene Ontology annotations
Aspect: biological process
Evidence codes: IBA biological aspect of ancestor; IEA electronic annotation; IGI genetic interaction; IMP mutant phenotype

The cell cycle process in which replicated homologous chromosomes are organized and then physically separated and apportioned to two sets during the mitotic cell cycle. Each replicated chromosome, composed of two sister chromatids, aligns at the cell equator, paired with its homologous partner. One homolog of each morphologic type goes into each of the resulting chromosome sets.

Genes annotated directly (5):
- AT1G11060 (WAPL (Wings apart-like protein regulation of heterochromatin) protein): acts upstream of or within, IGI with AT1G61030 PMID:25033056 | involved in, IEA
- AT1G61030 (WAPL (Wings apart-like protein regulation of heterochromatin) protein): acts upstream of or within, IGI with AT1G11060 PMID:25033056 | involved in, IEA
- CTF7 (protein CTF7): acts upstream of or within, IMP PMID:23750584
- SMC3 (structural maintenance of chromosome 3): involved in, IMP PMID:16482433
- AT1G61000 (kinetochore protein): involved in, IMP PMID:33993566

Genes annotated directly: involved in, IBA (5):
- ATZW10 (centromere/kinetochore protein, putative (ZW10))
- GCP2 (gamma-tubulin complex protein 2)
- HEB1 (ARM repeat superfamily protein)
- MIS12 (minichromosome instability 12 (mis12)-like protein)
- TUBG1 (gamma-tubulin)

Further genes annotated to more specific terms (39):
- AT1G03290 (ELKS/Rab6-interacting/CAST family protein)
- AT1G09200 (Histone superfamily protein)
- AT1G13370 (Histone superfamily protein)
- AT1G18550 (ATP binding microtubule motor family protein)
- AT1G75600 (Histone superfamily protein)
- AT2G28620 (P-loop containing nucleoside triphosphate hydrolases superfamily protein)
- AT2G36200 (P-loop containing nucleoside triphosphate hydrolases superfamily protein)
- AT2G37420 (ATP binding microtubule motor family protein)
- AT3G01015 (TPX2 (targeting protein for Xklp2) protein family)
- AT3G27360 (Histone superfamily protein)
- AT3G45850 (P-loop containing nucleoside triphosphate hydrolases superfamily protein)
- AT3G56900 (Transducin/WD40 repeat-like superfamily protein)
- AT3G57060 (binding protein)
- AT3G60660 (spindle/kinetochore-associated-like protein)
- AT4G15890 (binding protein)
- AT4G40030 (Histone superfamily protein)
- AT4G40040 (Histone superfamily protein)
- AT5G07170 (Cell cycle regulated microtubule associated protein)
- AT5G10390 (Histone superfamily protein)
- AT5G10400 (Histone superfamily protein)
- AT5G10980 (Histone superfamily protein)
- AT5G12910 (Histone superfamily protein)
- AT5G15510 (TPX2 (targeting protein for Xklp2) protein family)
- AT5G37478 (TPX2 (targeting protein for Xklp2) protein family)
- AT5G44270 (TPX2 (targeting protein for Xklp2) protein family)
- AT5G65360 (Histone superfamily protein)
- ATSMC2 (Structural maintenance of chromosomes (SMC) family protein)
- CENP-C (centromere protein C)
- EMB2656 (ARM repeat superfamily protein)
- EMB2795 (condensin complex subunit)
- GIP1
- GIP2 (mitotic-spindle organizing 1B-like protein (DUF3743))
- HEB2 (condensin-2 complex subunit H2-like protein)
- HTR11 (histone 3 11)
- HTR12 (Histone superfamily protein)
- MAD1 (mitotic checkpoint family protein)
- MGH3 (male-gamete-specific histone H3)
- SMC2 (structural maintenance of chromosomes 2)
- TPX2

Identifier: GO:0000070
Synonyms: mitotic chromosome segregation
Parent terms: is a sister chromatid segregation; is a mitotic cell cycle process; part of mitotic nuclear division
Child terms with annotated genes: mitotic chromosome condensation (8); mitotic chromosome movement towards spindle pole (1); mitotic metaphase chromosome alignment (18); mitotic sister chromatid separation (1); mitotic spindle assembly (13)
